Transcription factor: zip-8 (bZIP transcription factor 8)
Organism: Caenorhabditis elegans
Source: TFLink, small- and large-scale evidence

Targets (768):
aass-1, aat-3, abl-1, abt-2, abu-11, abu-15, acdh-6, acl-1, acl-14, acly-2, acr-17, act-1, act-2, act-3, afd-1, afmd-2, agmo-1, ags-3, aip-1, alg-3, alg-5, algn-6, alh-11, amph-1, apx-1,
aqp-10, argk-1, arl-6, arp-11, asah-1, asah-2, asd-2, atad-3, atf-7, atg-18, atgp-2, atp-2, atp-3, avr-15, bath-15, bath-31, bath-37, bath-40, bec-1, best-18, bet-2, blos-1, bra-2, brf-1, brp-1,
btb-4, bub-1, C51G7.4, cacn-1, camt-1, cars-1, cas-1, catp-7, ccr-4, cdc-25.2, cdc-48.2, cdl-1, cdo-1, cec-8, ced-3, ced-8, ceh-100, ceh-16, ceh-19, ceh-27, ceh-33, ceh-34, ceh-40, ceh-45, ceh-53,
ceh-63, ceh-8, ceh-9, ceh-91, Cehd-22, cest-2.2, cest-27, cey-4, cfp-1, cgef-1, chd-3, che-14, cho-1, chst-1, cht-4, cisd-3.2, cJTB-like, cki-2, cky-1, clec-115, clec-126, clec-135, clec-165, clec-189, clec-229,
clec-233, clec-266, clec-96, clh-3, clpp-1, clsp-1, clu-1, cmt-1, cnp-3, cnt-2, coel-1, coh-1, col-111, col-130, col-169, col-184, col-36, col-44, col-62, col-72, col-97, comt-3, coq-5, coq-8, cpd-1,
cpf-2, cpz-1, crls-1, crn-1, crn-4, crt-1, csa-1, csk-1, ctns-1, cuc-1, cul-5, cuti-1, cutl-12, cutl-14, cutl-20, cya-1, cyc-2.1, cye-1, cyp-13A10, cyp-14A1, cyp-33C12, daf-2, daf-38, daf-4, daf-42,
dao-5, dapk-1, dcap-2, dcn-1, dcp-66, ddp-1, ddr-2, ddx-17, dex-1, dgk-2, dgn-2, dhhc-14, dhs-2, dhs-25, dhs-8, die-1, dig-1, din-1, dlst-1, dnc-4, dnj-25, dnj-29, dod-23, dod-6, dot-1.1,
dpy-23, duxl-1, dvc-1, dyf-1, dyf-11, E01G4.6, ears-2, eat-17, eat-5, ech-3, ect-2, efa-6, efhd-1, efsc-1, egg-6, egl-1, egl-13, egl-27, egrh-3, eif-1.A, eif-2Bepsilon, eif-3.C, elks-1, elo-9, elpc-4,
enpl-1, enri-2, ent-2, erfa-3, etr-1, evl-14, evl-18, eyg-1, faah-5, fat-7, fbf-2, fbxa-141, fbxa-143, fbxa-153, fbxa-158, fbxa-163, fbxa-194, fbxa-215, fbxa-69, fbxa-72, fbxb-1, fbxb-102, fbxb-106, fbxb-115, fbxb-13,
fbxb-2, fbxb-45, fbxb-51, fbxb-58, fbxb-61, fbxb-62, fbxb-63, fbxb-65, fbxb-66, fbxb-85, fbxc-28, fbxc-29, fbxc-36, fbxc-39, fem-3, fipp-1, fipr-4, fkb-3, fkb-7, flcn-1, fld-1, flp-2, flp-7, fmo-3, fre-1,
frg-1, frpr-15, ftn-2, gap-2, gba-4, gcy-12, gcy-28, gcy-5, gcy-6, gfrp-1, gla-3, glb-22, glp-4, glrx-10, gly-3, gmn-1, gop-2, gpi-1, grd-6, grk-1, grl-1, grl-13, grl-29, grl-30, grl-4,
grl-5, gstk-1, gtf-2E2, gtf-2F2, gtl-2, haf-3, ham-2, hecw-1, her-1, heri-1, hex-3, hid-1, hil-2, hil-4, his-1, his-11, his-2, his-3, his-4, his-40, hlb-1, hlh-19, hlh-31, hmg-1.2, hmg-6,
hmgr-1, hmr-1, hot-2, hrpu-2, hsp-1, hsp-3, hsp-60, hsp-90, hsr-9, htz-1, hum-2, hxk-1, hxk-3, iars-1, icd-1, idhg-1, ifbp-1, ifd-2, ifet-1, iff-2, ift-81, ilys-1, ilys-4, ima-1, imb-1,
imp-2, ins-18, ins-2, ins-26, ins-28, ins-36, ints-4, inx-2, inx-6, ipla-6, irk-3, irld-34, itsn-1, jmjd-3.2, josd-1, jtr-1, kbp-4, kel-8, kgb-1, kin-1, kin-20, kin-26, kin-4, klf-1, klu-1,
kpc-1, kreg-1, ksr-1, ksr-2, kvs-2, laat-1, lam-2, larp-5, lec-7, lem-2, let-381, let-504, let-70, let-721, lfe-2, lfi-1, lgc-35, lido-14, lido-17, lido-8, lin-18, lin-2, lin-36, lin-42, lin-44,
lin-54, lin-61, lin-66, lin-7, lipl-6, lit-1, lmp-2, lpd-3, lron-11, lron-13, lsl-1, lst-5, lst-6, lsy-13, ltrpc3, lys-10, lyst-1, mab-7, mam-4, mam-7, manf-1, mans-3, mask-1, math-21, math-31,
math-33, math-38, mbk-1, mbk-2, mcm-2, mcm-3, mct-1, mct-2, mdf-1, mdl-1, mdt-22, mdt-29, mdt-6, mel-46, memb-1, mex-3, mff-1, mgl-3, mif-4, mig-10, mig-38, mlcd-1, mlt-8, mnat-1, mnk-1,
mnp-1, mog-3, mom-4, mom-5, mppb-1, mps-3, mrp-2, mrp-8, mrpl-11, mrpl-23, msd-2, msp-55, mtcl-1, mtm-3, nars-1, nas-38, nas-7, nduf-6, ndx-2, ndx-6, nep-16, nep-26, nhl-1, nhl-2, nhr-105,
nhr-107, nhr-149, nhr-2, nhr-210, nhr-227, nhr-25, nhr-256, nhr-291, nhr-43, nhr-48, nhr-49, nhr-54, nhr-85, nhr-87, nhr-88, nhx-3, nhx-8, nipa-1, nipi-3, nlg-1, nlp-13, nlp-40, nlp-41, nmat-2, nmgp-1,
npp-10, npp-13, npp-3, npr-15, npr-32, nra-4, nrde-2, nrde-3, nrfl-1, nrx-1, nspc-17, nspd-1, nth-1, ntl-3, nurf-1, oac-50, oac-7, obr-2, ogt-1, orai-1, orc-4, osg-1, otub-2, otub-4, pal-1,
pals-27, par-2, par-3, pax-2, pbrm-1, pcyt-2.1, pde-6, pdhk-2, pdi-3, peb-1, pek-1, pes-1, pfkb-1.2, pges-2, pgp-11, pgp-6, pgp-7, phb-1, phf-10, phm-2, pif-1, piga-1, pigl-1, plk-2, plp-2,
plpp-1.3, plrg-1, pnk-1, pod-2, pola-1, ppk-3, pqn-21, pqn-27, pqn-51, pqn-63, pqn-89, prhg-1, pssy-2, ptps-1, ptr-4, puf-9, pvf-1, pxn-2, rab-14, rab-5, rad-50, rbg-1, rbmx-2, rcor-1, rec-1,
ref-2, rfp-1, rft-2, rgs-7, ric-8, rig-1, rme-4, rnr-2, rpac-40, rpl-12, rpl-15, rpl-18A, rpl-3, rpl-35, rpl-37A, rpn-6.1, rps-19, rps-25, rps-27A, rps-28, rps-3A, rps-8, sacm-1L, sap-49, saps-1,
sax-7, scl-25, scpl-4, scrm-4, scrt-1, sdc-2, sdha-1, sdz-12, sdz-28, serp-1.1, set-13, set-22, sex-1, shc-1, simr-1, skn-1, skr-14, skr-7, slcr-46.3, slrp-1, smi-1, sms-2, snf-11, snr-5, snx-6,
spas-1, spch-2, spch-3, spds-1, spe-41, spe-47, spe-48, spl-1, spp-12, sprr-2, spt-16, sra-8, srbc-21, srbc-22, srbc-63, srd-35, srd-43, sre-23, srg-25, srg-3, srg-42, srh-109, srh-11, srh-112, srh-129,
srh-131, srh-167, srh-170, srh-211, srh-276, srh-295, srh-300, srh-36, srh-48, srh-76, srh-89, srj-19, srm-3, srt-28, srt-29, srt-39, srt-4, srt-45, srt-6, srt-73, srt-74, sru-40, srv-12, srv-26, srw-12,
srw-38, srw-7, srw-82, srw-85, srx-110, srx-137, srx-16, srx-39, srx-5, srx-58, srx-9, srx-97, srxa-2, srxa-9, ssr-2, sta, stl-1, sto-1, sto-4, str-111, str-12, str-16, str-166, str-261, str-38,
str-66, sul-2, suox-1, sup-37, swah-1, swip-10, swt-1, syd-9, syf-2, syg-2, tag-123, tag-18, tag-340, tag-52, tag-96, tbc-6, tbca-1, tbx-11, tbx-43, tbx-7, tcl-2, tctn-1, ten-1, tent-5, test-1,
thk-1, timp-1, tir-1, tlk-1, tofu-6, top-2, tpa-1, tpst-1, trm-2A, trp-2, trp-4, trul-1, trx-2, trxr-1, try-10, ttc-7, tub-2, twk-5, txt-5, tyr-5, uaf-2, ubc-15, ubh-4, ubl-5, ubq-2,
ubql-1, ubxn-6, ucp-4, uev-3, ufm-1, uggt-1, ugt-24, ugt-28, ugt-29, ugt-48, ugt-50, umps-1, unc-115, unc-14, unc-34, unc-4, unc-42, unc-5, unc-84, unc-86, vab-10, vha-17, viln-1, vps-32.1, vps-41,
vps-60, vwa-8, wapl-1, xbx-4, zeel-1, zfp-1, zfp-3, zig-8, zip-2, zip-7, zip-8, zip-9, zipt-7.1, zmp-6, znf-598, ztf-11, zwl-1, zyx-1
